gga-miR-6599-5p
Gallus gallus, miRDB v6.0

Method: targets predicted by MirTarget, scored from 50 to 100; a score above 80 is most likely real

Predicted targets, score 80 to 90 (39):
- ABCG4 (ATP binding cassette subfamily G member 4)
- ANP32E (acidic nuclear phosphoprotein 32 family member E)
- ARL3 (ADP ribosylation factor like GTPase 3)
- BRSK1 (BR serine/threonine kinase 2)
- BZW1 (basic leucine zipper and W2 domains 1)
- CHGA (chromogranin A)
- CSMD2 (CUB and Sushi multiple domains 2)
- CTNND1 (catenin delta 1)
- DEAF1 (DEAF1 transcription factor)
- EXOC6B (exocyst complex component 6B)
- FHL5 (four and a half LIM domains 5)
- GATA4 (GATA binding protein 4)
- GGA3 (golgi associated, gamma adaptin ear containing, ARF binding protein 3)
- HOXD3 (homeobox D3)
- KCNH5 (potassium voltage-gated channel subfamily H member 5)
- KLHL11 (kelch like family member 11)
- LOC418667 (granulocyte-macrophage colony-stimulating factor receptor subunit alpha-like)
- LSAMP (limbic system-associated membrane protein)
- MOGAT2 (monoacylglycerol O-acyltransferase 2)
- MYL4 (myosin, light chain 4, alkali; atrial, embryonic)
- NBEA (neurobeachin)
- NCBP3 (nuclear cap binding subunit 3)
- NTRK2 (neurotrophic receptor tyrosine kinase 2)
- NTRK3 (neurotrophic receptor tyrosine kinase 3)
- POU2F1 (POU class 2 homeobox 1)
- REEP5 (receptor accessory protein 5)
- RPH3AL (rabphilin 3A-like (without C2 domains))
- RUNX1T1 (RUNX1 translocation partner 1)
- SENP7 (SUMO1/sentrin specific peptidase 7)
- SH3PXD2A (SH3 and PX domains 2A)
- SLC9A9 (solute carrier family 9 member A9)
- SLMAP (sarcolemma associated protein)
- SMC3 (structural maintenance of chromosomes 3)
- SRM (spermidine synthase)
- THOP1 (thimet oligopeptidase 1)
- TNFAIP1 (TNF alpha induced protein 1)
- ULK1 (unc-51 like autophagy activating kinase 1)
- VEGFRKDRL (vascular endothelial growth factor receptor kdr-like)
- XKR6 (XK related 6)

Predicted targets, score 90 to 100 (11):
- ANKS3 (ankyrin repeat and sterile alpha motif domain containing 3)
- CLINT1 (clathrin interactor 1)
- CPLX2 (complexin 2)
- CREBBP (CREB binding protein)
- HIC2 (hypermethylated in cancer 2)
- HMP19 (HMP19 protein)
- MGAT3 (beta-1,4-mannosyl-glycoprotein 4-beta-N-acetylglucosaminyltransferase)
- RPL37A (ribosomal protein L37a)
- SAMD4A (sterile alpha motif domain containing 4A)
- SOGA1 (suppressor of glucose, autophagy associated 1)
- SPRED2 (sprouty related EVH1 domain containing 2)

Transcript models since retired from RefSeq, score 80 or more (62):
- XM_015286603
- XM_015275648
- XM_015293035
- XM_015293020
- XM_015299190
- XM_015275149
- XM_015293022
- XM_015293027
- XM_015286063
- XM_015293028
- XM_004942264
- XM_015298207
- XM_001234633
- XM_015286604
- XM_015297124
- XM_015293018
- XM_015286605
- XM_015286601
- XM_015286602
- XM_015289589
- XM_015291982
- XM_015293025
- XM_015285194
- XM_015284671
- XM_015275147
- XM_015286606
- XM_015293036
- XM_004946702
- XM_015296119
- XM_015288813
- XM_015293037
- XM_015293030
- XM_015293019
- XM_015289592
- XM_015293023
- XM_004946704
- XM_015293039
- XM_015285185
- XM_015293038
- XM_015299189
- XM_015287902
- XM_015293033
- XM_015286423
- XM_015285179
- XM_015298208
- XM_015293034
- XM_004941619
- XM_015275148
- XM_015286609
- XM_015280568
- XM_015293026
- XM_417326
- XM_015289586
- XM_015293032
- XM_420892
- XM_015287755
- XM_015299187
- XM_004941621
- XM_015275146
- XM_015297109
- XM_003642394
- XM_004935896
